microRNA set: GO0042738 exogenous drug catabolic process
Species: Homo sapiens
Database: miEAA, miRWalk GO mature

microRNAs (9):
hsa-miR-107, hsa-miR-103a-3p, hsa-let-7a-5p, hsa-let-7b-5p, hsa-miR-16-5p, hsa-miR-27b-3p, hsa-miR-615-3p, hsa-let-7e-5p, hsa-miR-148a-3p
